Organism: Danio rerio
Source: Alliance of Genome Resources curated wild-type expression
Aspect: zebrafish anatomy

Genes expressed here (5):
- myhz1.2 (myosin, heavy polypeptide 1.2, skeletal muscle): (Hatching:Pec-fin, RNA in situ) PMID:24523292; (Larval:Protruding-mouth, RNA in situ) PMID:24523292
- wu:fq25c12: (Segmentation:14-19 somites, RNA in situ)
- myhz1.3 (myosin, heavy polypeptide 1.3, skeletal muscle): (Larval:Protruding-mouth, RNA in situ) PMID:24523292; (Hatching:Pec-fin, RNA in situ) PMID:24523292
- myhz1.1 (myosin, heavy polypeptide 1.1, skeletal muscle): (Hatching:Pec-fin, RNA in situ) PMID:24523292; (Larval:Protruding-mouth, RNA in situ) PMID:24523292
- sox11b (SRY-box transcription factor 11b): (Segmentation:14-19 somites, RNA in situ) PMID:10741422

Structure: somite 12
Undifferentiated mesodermal component of early trunk segment 12 or metamere, derived from paraxial mesoderm; forms the myotome, sclerotome and perhaps dermatome.
Identifier: ZFA:0000851
Parent terms: is a somite
